# Prpf4

Organism: Mus musculus
Source: miEAA, miRTarBase mature

microRNAs (8):
- mmu-miR-3089-5p
- mmu-miR-804
- mmu-miR-335-5p
- mmu-miR-5135
- mmu-miR-292a-5p
- mmu-miR-1195
- mmu-miR-139-5p
- mmu-miR-290a-5p
